Organism: Homo sapiens
Source: Harmonizome dataset InterPro Predicted Protein Domain Annotations
Set type: protein domain
Association: protein-protein domain associations by sequence similarity to domain signatures
Measurement: association by computational motif search

Genes (11):
CTSS, CTSL, CTSF, CTSW, CTSO, TINAGL1, CTSC, CTSV, CTSK, CTSH, CTSB

Set: Cysteine peptidase, histidine active site
Link: https://www.ebi.ac.uk/interpro/entry/IPR025660
